PMC7187988 F2
Homo sapiens, Enrichr library PFOCR Pathways 2023

Study: PMC7187988
Set type: genes read from a pathway figure of a published paper
Resource: https://pfocr.wikipathways.org/

Genes (10):
- PLP2 (proteolipid protein 2)
- ABHD5 (abhydrolase domain containing 5, lysophosphatidic acid acyltransferase)
- PLIN1 (perilipin 1)
- GC (GC vitamin D binding protein)
- PDE3B (phosphodiesterase 3B)
- IRS1 (insulin receptor substrate 1)
- FAP (fibroblast activation protein alpha)
- PNPLA2 (patatin like domain 2, triacylglycerol lipase)
- MAG (myelin associated glycoprotein)
- IRS2 (insulin receptor substrate 2)
